Organism: Homo sapiens
Source: DisGeNET, all sources
Class: Disease or Syndrome

Score 0.3 or more (10):
CACNA1C GSR IGF2 IL1B INS SERPINA1 PPARA SOD2 HNF1A TNF

Score 0.1 to 0.3 (4):
ALDOB GLUD1 MEN1 PCSK1

Score below 0.1, mostly text-mined (9):
- GCG (glucagon)
- GLP1R (glucagon like peptide 1 receptor)
- EHMT1 (euchromatic histone lysine methyltransferase 1)
- ZGLP1 (zinc finger GATA like protein 1)
- CRIP1 (cysteine rich protein 1)
- INSR (insulin receptor)
- SLC5A2 (solute carrier family 5 member 2)
- FGF19 (fibroblast growth factor 19)
- ZC4H2 (zinc finger C4H2-type containing)

Disease: Reactive hypoglycemia
UMLS: C0271710
